# 500 genes up-regulated by SARS-CoV-2 in mouse Kidney cells at 7 dpi from GSE162113

Organism: Mus musculus
Source: Enrichr library COVID-19 Related Gene Sets 2021
Set type: gene sets from coronavirus studies: infection signatures, host interactors and screen hits
Resource: https://maayanlab.cloud/covid19/

Genes (412):
Dennd1c Plekha4 Zbtb39 Adamts6 Acin1 Ssh3 Arhgef15 Map3k12 Gigyf1 Mettl17 Luc7l Jag1 Wnk4 Znfx1 Rps6kb2 Trim39 Ache Spry4 Dtx3 Dlg5 Smarcc2 Spred3 Pitpnm2 Tanc2 Ikbkb
Kdm6b Limk2 Arhgef11 Fbrs Trim46 Dido1 Ncoa3 Prickle2 Gse1 Med12 Kri1 Akap8l Kdm4a Arhgef17 Phyhd1 Mark4 Cpeb3 Slc4a3 Kank3 Aasdh Notch3 Cry2 Phactr4 Safb Lrrc45
Skic2 Notch1 Stx16 Tchp Dalrd3 Nynrin Arhgef2 Tnk1 Mau2 Sec24b Kansl3 Gga3 Large2 Prrc2c Igsf9 E4f1 Helz Pcgf2 Msantd2 Atxn7l2 Adcy6 Ap5z1 Ogt Lmbr1l Fgfr1
Hip1 Khsrp Snapc4 Sema3f Nbeal2 Mapre3 Dzip1l Ndor1 Slx1b Proser1 Abca7 Srrm2 Sbno2 Cntrob Fbxl12 Usp36 Lrp5 Cep131 Clk2 Eps15l1 Mapk8ip3 Crebbp Camta2 Ccm2l Mfsd2b
Srrm1 Lama5 Helz2 Prpf40b Plekhg1 Grip2 Jarid2 Uvssa Srcin1 Trim26 Pitpnm3 Gan Kmt5c Hoxc4 Fbxl20 Srsf11 Ankrd24 Col7a1 Top3b Hjurp Akap8 St6galnac2 Taf4 Srsf5 Pabpn1
Nrbp2 Abcc10 Zkscan3 Sp100 Zcchc2 Tle2 Odf2 Zscan26 Gba2 Map2k7 Lgals4 Elf4 Setd7 Als2cl Fus Slc25a27 Arglu1 Chkb Ppp1r12b Ankrd16 Abcc6 Ankzf1 Trpm4 Myh6 Vegfa
Sema4g Nav2 Dnal1 Grik5 Rnf31 Ttll10 Baz2b Rcor3 Ep300 Dot1l Pfas Adcy7 Foxk1 Luc7l2 Jak3 Hoxd4 Leng8 Ciz1 Plxnb1 Dusp15 Gramd1a Slc4a9 Cuedc1 Nova2 Srsf6
Crocc Prdm9 Atf7ip Map4k2 Rbak Wipi1 Plcg1 Rtkn Prr12 Ube2i Arid1a Fign Inpp5k Gpatch8 Sh3pxd2b Zkscan7 Shank3 Dvl3 Miip Nktr Inf2 Nsd3 Crtc2 Pcsk4 Lmtk3
Brd4 Dpm1 Vamp1 Ulk3 Col27a1 Ddx39b Tspyl2 Cep250 Adamts10 Ninl Hdac7 Phf12 Afap1 Man2c1 Cd46 Rbm33 Fam193b Tctn1 Zdhhc1 Brd3 Rgs11 Ranbp10 Tnxb Cbx7 Kmt2e
Pnn Tnip2 Zfc3h1 Trim3 Kazn Fryl Klc1 Tnrc6a Clcn2 Ints6l Ano8 Arap3 Cfap65 Mdm4 Zswim8 Klhdc8b Syne3 Baiap2l2 Myo19 Dock6 Erbb2 Smtn Ep400 Pogz Ccnl2
Nfat5 Phf21a Gjc1 Clcf1 Rbm5 Eps8l2 Npr1 Dennd3 Gtpbp2 Cntd1 Vamp2 Brf1 Plppr2 Trim11 Smad9 Parp4 Sbsn Nfrkb Cnot3 Arhgef1 Clk3 Mib2 Nlrp6 Myom1 Ybx2
Usp19 Arhgap21 Atxn2l Rfx1 Znrf1 Rapgef3 Atg2a Robo3 Foxj2 Brd8 Aspg Pkd1 Slc12a3 Bahcc1 Rgl3 Med13l Mcc Kcnt1 Ushbp1 Rere Tep1 Rbm25 Ccdc9 Mapk15 Zcchc7
Cys1 Ulk1 Nudt8 Baz2a Mllt6 Mnmip1 Kmt2b Kmt2d Ewsr1 Stard9 Mink1 Dennd6b Szt2 Mms19 Gabbr1 Mbd6 Adgra2 Kmt2a Josd2 Acrbp Phrf1 Tnrc6c Snrnp70 Nos3 Tnfrsf25 Cpsf7
Hoxa3 Sugp2 Mroh7 Plekhg2 Safb2 Ddi2 Cacna1d Slc36a1 Actn1 Gripap1 Rgl2 Taok2 Sidt2 Pnisr Hmg20a Dusp11 Itpr3 Ldb1 Per3 Pde4c Slc25a42 Zbtb10 Mob3c Kcnc3 Ptch1
Dab2ip Ppox Tnrc6b Arnt Thbs1 Capn15 Kif5a Kifc2 Cabin1 Rgs3 Sema6a Mef2d Srrt Krabd3 Fnbp4 Insrr Pkn3 Tanc1 Fanca Inppl1 Lrp4 Clasrp Iffo1 Arid3b Rsrp1
Svil Tmem44 Sf1 Fam219a Il15ra Per2 Stat2 Atxn7 Afap1l2 Pan2 Akap13 Hivep1 Cd33 Pitpnm1 Klhl20 Prpf39 Zcchc14 Spaca6 Mlxipl Mprip Fhod1 Nfkbiz Sned1 Tpra1 Hap1
Ankrd11 Ece1 Sfswap Tns2 Ern1 Cntrl Slc25a37 Col16a1 Cchcr1 Tpcn2 Edc4

Study: GSE162113
